Red blood cell (erythrocyte), Bone
Mus musculus, CellMarker 2.0

Cell Ontology: CL:0000232
Papers: Single-cell analysis of mixed-lineage states leading to a binary cell fate choice. Nature 2016 (PMID 27580035) | Erythromyeloid progenitors give rise to a population of osteoclasts that contribute to bone homeostasis and repair. Nature cell biology 2020 (PMID 31907410)
Tissue: Bone
Condition: normal

Marker genes (10):
- Gfi1b (growth factor independent 1B): single-cell sequencing (PMID 27580035)
- Alas2 (aminolevulinic acid synthase 2, erythroid): experiment (PMID 31907410)
- HbA2: experiment (PMID 31907410)
- Klf1 (Kruppel-like transcription factor 1 (erythroid)): single-cell sequencing (PMID 27580035)
- Slc45a3 (solute carrier family 45, member 3): single-cell sequencing (PMID 27580035)
- Clec4d (C-type lectin domain family 4, member d): single-cell sequencing (PMID 27580035)
- Gata1 (GATA binding protein 1): single-cell sequencing (PMID 27580035)
- Ca1 (carbonic anhydrase 1): single-cell sequencing (PMID 27580035)
- Mfsd2b (MFSD2 lysolipid transporter B, sphingolipid): single-cell sequencing (PMID 27580035)
- Nfia (nuclear factor I/A): single-cell sequencing (PMID 27580035)
